# cell position defective

Organism: Caenorhabditis elegans
Source: WormEnrichr library Phenotype GeneRIF Predicted zscore
Set type: genes predicted for the term from their co-expression with genes already linked to it

Genes (200):
F28G4.2, C35A5.11, cutl-10, ces-1, unc-42, T28C6.8, F46G11.6, nhr-150, inx-12, unc-24, C50B8.5, cutl-3, Y23H5B.8, asp-4, pst-1, BAH-4, F25D1.3, Y58A7A.2, gpdh-3, C06C3.4, Y105E8A.34, copd-1, qdpr-1, Y51H7C.12, F58E2.5,
B0205.4, ZK813.6, Y37D8A.2, mig-17, C04E6.12, F13E9.11, rml-3, srm-1, ZK6.6, T14B4.5, cpr-6, F54E2.2, fbxc-20, Y45F10B.59, kdin-1, ZC443.1, K07C11.10, nstp-10, nhr-133, clhm-1, C03A3.1, ZC449.2, ceeh-1, srlf-27, swip-10,
dyf-13, T25B9.1, tctn-1, F33H2.8, F56B3.2, ZK1225.1, pst-2, K08B12.1, T02G5.4, C29A12.6, cpn-3, sgn-1, hlh-13, Y41D4B.6, mksr-1, ifta-2, nhr-270, F48F7.3, ven-1, Y102A11A.5, zig-6, Y40A1A.3, str-6, gtnt-14, C44H9.7,
K02E10.4, glam-5, Y47G6A.32, C18D11.7, cutl-9, W04E12.9, C06E7.88, F37H8.5, F54F11.1, T09F5.1, cest-5.2, F46F11.7, zmp-5, bbs-9, ttr-59, dhs-5, ctg-1, odr-8, T01D1.8, T21D12.7, hot-6, abch-1, nmgp-1, C24B5.4, samt-1,
lpr-6, F21H7.3, pmp-2, Y41D4B.17, fbxa-137, Y106G6H.1, cbl-1, Y71F9B.9, F52B10.3, F20G2.3, dylt-2, EGAP9.3, R05D3.9, F49E12.10, hhat-1, T13C5.7, nspg-5, spp-13, F41E7.2, F17B5.6, lgc-20, mksr-2, bus-17, C26B9.3, ret-1,
ZC168.2, Y47D9A.1, R01H10.4, W02B12.1, lpr-1, srp-1, clec-32, F11E6.9, cutl-24, M03F4.6, unc-3, Y81G3A.4, gtnt-2, ZK813.5, ceh-22, nhr-23, Y71F9AR.2, R01H2.8, bbs-2, M153.5, K01C8.2, W01C9.1, spp-7, cutl-13, F26E4.3,
bro-1, M01H9.2, xrep-4, lgc-27, K02E10.6, str-18, pgph-3, F31E3.12, str-173, lpr-4, hacl-1, slc-30A9, hyl-1, srf-5, Y9C9A.5, ehn-3, nssp-25, tpst-1, eyg-1, nhx-1, B0365.9, T13C5.3, F59B2.9, bus-12, sgcb-1,
R07E5.17, tmem-231, K08C7.1, C29F5.1, Y41D4A.4, mls-1, dbd-6, nhr-92, fbxa-51, egl-38, lpr-3, C49F5.13, C03C10.5, dsl-6, gtnt-44, lpr-5, F19G12.3, dma-1, dhs-21, sgca-1, nphp-1, lron-8, fbxa-57, C52G5.2, ttr-3
